Cone rod dystrophy
Homo sapiens, Orphanet rare diseases and associated genes

A rare genetic isolated inherited retinal disorder characterized by primary cone degeneration with significant secondary rod involvement, with a variable fundus appearance. Typical presentation includes decreased visual acuity, central scotoma, photophobia, color vision alteration, followed by night blindness and loss of peripheral visual field.

Identifier: ORPHA:1872
Parent terms: is a Rare genetic isolated progressive generalized retinal disorder; is a Retinal ciliopathy due to mutation in the RPGR gene; is a Retinal ciliopathy due to mutation in the RPGRIP gene; is a Rare isolated progressive generalized retinal disorder

Associated genes (33):
- TLCD3B (TLC domain containing 3B): disease-causing germline mutation(s) (loss of function), PMID:33077892
- ATF6 (activating transcription factor 6): disease-causing germline mutation(s), PMID:28479318
- MFSD8 (major facilitator superfamily domain containing 8): disease-causing germline mutation(s), PMID:25227500
- RPGR (retinitis pigmentosa GTPase regulator): disease-causing germline mutation(s), PMID:11857109 PMID:23776498
- TTLL5 (tubulin tyrosine ligase like 5): disease-causing germline mutation(s) (loss of function), PMID:24791901
- SEMA4A (semaphorin 4A): disease-causing germline mutation(s), PMID:16199541
- UNC119 (unc-119 lipid binding chaperone): disease-causing germline mutation(s), PMID:11006213 PMID:26992781
- GUCY2D (guanylate cyclase 2D, retinal): disease-causing germline mutation(s), PMID:20517349 PMID:26992781
- DRAM2 (DNA damage regulated autophagy modulator 2): disease-causing germline mutation(s) (loss of function), PMID:25983245
- RAX2 (retina and anterior neural fold homeobox 2): disease-causing germline mutation(s), PMID:15028672 PMID:25789692
- OPN1LW (opsin 1, long wave sensitive): disease-causing germline mutation(s), PMID:20579627
- ADAM9 (ADAM metallopeptidase domain 9): disease-causing germline mutation(s), PMID:19409519
- POC1B (POC1 centriolar protein B): disease-causing germline mutation(s) (loss of function), PMID:25018096
- RPGRIP1 (RPGR interacting protein 1): disease-causing germline mutation(s), PMID:12920076 PMID:26992781
- AIPL1 (AIP like 1 HSP90 co-chaperone): candidate gene tested, (not yet assessed) PMID:10873396
- PRPH2 (peripherin 2): disease-causing germline mutation(s), PMID:9279751 PMID:23563732
- UBAP1L (ubiquitin associated protein 1 like): disease-causing germline mutation(s), PMID:38420906
- FSD1L (fibronectin type III and SPRY domain containing 1 like): disease-causing germline mutation(s), PMID:41742423
- ABCA4 (ATP binding cassette subfamily A member 4): disease-causing germline mutation(s), PMID:10958761 PMID:23776498 PMID:26992781
- CFAP410 (cilia and flagella associated protein 410): disease-causing germline mutation(s), PMID:23105016
- PITPNM3 (PITPNM family member 3): disease-causing germline mutation(s), PMID:17377520
- RAB28 (RAB28, member RAS oncogene family): disease-causing germline mutation(s), PMID:23746546
- NMNAT1 (nicotinamide nucleotide adenylyltransferase 1): disease-causing germline mutation(s), PMID:28369829
- CDHR1 (cadherin related family member 1): disease-causing germline mutation(s), PMID:20805371
- OPN1MW (opsin 1, medium wave sensitive): disease-causing germline mutation(s), PMID:20579627
- CRX (cone-rod homeobox): disease-causing germline mutation(s), PMID:26682157 PMID:26992781
- RIMS1 (regulating synaptic membrane exocytosis 1): disease-causing germline mutation(s), PMID:12659814
- PROM1 (prominin 1): disease-causing germline mutation(s), PMID:19718270
- CFAP418 (cilia and flagella associated protein 418): disease-causing germline mutation(s), PMID:22177090
- CACNA1F (calcium voltage-gated channel subunit alpha1 F): disease-causing germline mutation(s), PMID:16505158 PMID:26992781
- CACNA2D4 (calcium voltage-gated channel auxiliary subunit alpha2delta 4): disease-causing germline mutation(s), PMID:17033974
- CNGA3 (cyclic nucleotide gated channel subunit alpha 3): disease-causing germline mutation(s), PMID:25052312
- GUCA1A (guanylate cyclase activator 1A): disease-causing germline mutation(s), PMID:23428504 PMID:26992781
